Organism: Canis lupus familiaris
Source: Gene Ontology annotations
Aspect: biological process
Further genes annotated only to more specific terms: 386
Evidence codes: IBA biological aspect of ancestor; IDA direct assay; IEA electronic annotation; IMP mutant phenotype; ISS sequence or structural similarity

Genes annotated directly (6):
- CAMK1 (calcium/calmodulin dependent protein kinase I): involved in, IBA
- INPPL1 (inositol polyphosphate phosphatase like 1): involved in, IMP PMID:27926875
- OOEP (oocyte expressed protein): involved in, ISS
- PATJ (PATJ crumbs cell polarity complex component): involved in, IMP PMID:17235357
- RABGAP1L (RAB GTPase activating protein 1 like): involved in, IBA
- VIP (vasoactive intestinal peptide): involved in, IDA PMID:9603988; IBA; IEA

Genes annotated directly: involved in, IEA (24):
DSP, VPS4A, MMD, STX6, YWHAG, TRIM46, CEP120, RAB9A, TPR, HSP90AA1, CASP3, C9orf72, GSK3B, DVL1, TRIM25, ADCYAP1, DSG2, USP8, AFDN, NKX3-1, INS, STX10, AAK1, MAP2

Genes annotated directly: involved in, IBA; IEA (4):
TRIM22 GHRH TMEM231 PLEKHM2

GO term: regulation of protein localization
Any process that modulates the frequency, rate or extent of any process in which a protein is transported to, or maintained in, a specific location.
Identifier: GO:0032880
Synonyms: regulation of cellular protein localisation; regulation of cellular protein localization; regulation of protein localisation
Parent terms: is a regulation of localization
Regulates: regulates intracellular protein localization
Child terms with annotated genes: regulation of establishment of protein localization (206); regulation of protein localization to lysosome (2); regulation of protein localization to cell-cell junction (5); regulation of protein localization to nucleus (59); regulation of protein localization to spindle pole body (1); regulation of protein localization to synapse (16); regulation of protein localization to microtubule (4); regulation of protein localization to cilium (11); regulation of protein localization to mitochondrion (10); negative regulation of protein localization (94); positive regulation of protein localization (210); regulation of protein localization to cell periphery (94); regulation of protein localization to centrosome (11); regulation of protein localization to chromosome, telomeric region (3); regulation of protein localization to phagocytic vesicle (2); regulation of protein localization to kinetochore (2); regulation of protein localization to membrane (97); regulation of protein localization to endoplasmic reticulum (2); regulation of protein localization to chromatin (9); regulation of protein localization to endosome (10); regulation of protein localization to cell leading edge (1); regulation of protein localization to cell surface (12)
